Joubert Syndrome 18
Xenopus tropicalis, Alliance of Genome Resources disease annotations

A Joubert syndrome that has material basis in homozygous mutation in the TCTN3 gene on chromosome 10q24.

Identifier: DOID:0110987
Synonyms: JBTS18
Parent terms: is a Joubert syndrome
Evidence codes: IEA electronic annotation

Associated genes (1):
- tctn3 (tectonic family member 3): implicated via orthology, IEA based on TCTN3 (Hsa)
